Kinase: PDGFRA (platelet derived growth factor receptor alpha)
Organism: Homo sapiens
Source: PTMsigDB
Category: kinase substrate sites curated by PhosphoSitePlus

Substrates and sites (3):
- SRC (SRC proto-oncogene, non-receptor tyrosine kinase): Y419
- PDGFRA (platelet derived growth factor receptor alpha): Y1018; Y572; Y988; Y574
- CCDC88C (coiled-coil and HOOK domain protein 88C): Y2025
